Phenotype: squashed vulva
Species: Caenorhabditis elegans
Database: WormBase phenotype annotations
Description: The apparent partial collapse of the vulval invagination and the elongation of central vulva cells often leading to a flattened appearance.
Identifier: WBPhenotype:0006001
Parent terms: is a vulval invagination variant L4

Genes whose perturbation gives this phenotype (9):
- sqv-4 (UDP-glucose 6-dehydrogenase): (allele) WBPaper00003405
- pst-1 (Adenosine 3'-phospho 5'-phosphosulfate transporter 1): (allele) WBPaper00036358
- sqv-6 (Xylosyltransferase sqv-6;protein xylosyltransferase): (allele) WBPaper00003405
- sqv-8 (Galactosylgalactosylxylosylprotein 3-beta-glucuronosyltransferase sqv-8): (allele) WBPaper00003405
- sqv-1 (UDP-glucuronate decarboxylase): (allele) WBPaper00003405
- sqv-2 (Beta-1,3-galactosyltransferase sqv-2): (allele) WBPaper00003405
- sqv-5 (Chondroitin sulfate synthase sqv-5;Hexosyltransferase): (allele) WBPaper00003405; (RNAi) WBPaper00025169
- sqv-3 (Xylosylprotein 4-beta-galactosyltransferase): (allele) WBPaper00003405
- sqv-7 (UDP-sugar transporter sqv-7): (allele) WBPaper00003405
